Organism: Mus musculus
Source: miEAA, miRTarBase mature

microRNAs (4):
mmu-miR-3097-3p mmu-miR-329-3p mmu-miR-362-3p mmu-miR-717

microRNA set: Prorsd1
